Compound: Bosentan
Species: Homo sapiens
Database: DSigDB
Evidence: text mining of abstracts

Genes named with it (21):
- ACE (angiotensin I converting enzyme): PMID 20093323, 22168394, 22247347, 22899584, 23087017
- CASP3 (caspase 3): PMID 24276417, 24653739, 20646409, 24632086, 19897563
- CCN2 (cellular communication network factor 2): PMID 24853267, 22968296, 24015303, 21834070, 24463935, 23359533
- CDT1 (chromatin licensing and DNA replication factor 1): PMID 21501604, 23219525, 23219525, 24498134, 24498134, 23353592
- CYGB (cytoglobin): PMID 20171411, 23738582, 20133511, 21501604, 22205719
- CYP2C8 (cytochrome P450 family 2 subfamily C member 8): PMID 24842639, 24472406, 20171411, 23738582, 21383523, 20133511
- DDR2 (discoidin domain receptor tyrosine kinase 2): PMID 20205489, 21885977, 24015306, 22311911, 23987157, 25018685
- EDN1 (endothelin 1): PMID 21547665, 20397012, 20397012, 24745065, 22994522, 22994522
- EDNRA (endothelin receptor type A): PMID 23361871, 20415698, 21763017, 24937643, 21527360, 21885977
- EDNRB (endothelin receptor type B): PMID 20415698, 22359440, 23988169, 22558517, 23696678, 22249931
- EREG (epiregulin): PMID 23077657, 22819360, 24851934, 20595149, 20628435
- HBB (hemoglobin subunit beta): PMID 21943933, 24015306, 20350333, 24261583, 20472313
- IL6 (interleukin 6): PMID 24361136, 20958219, 20676969, 24653739, 23880599, 22994521
- MCPH1 (microcephalin 1): PMID 22468718, 20967148, 22029879, 20351034, 22349420, 20881615
- MMP13 (matrix metallopeptidase 13): PMID 21205912, 22407503, 22407503, 20628426, 23590298
- MMP2 (matrix metallopeptidase 2): PMID 21205912, 20628426, 21430993, 20646409, 20646409, 19897563
- NFKBIL1 (NFKB inhibitor like 1): PMID 24842639, 23738582, 21383523, 21383523, 23863877, 24498134
- PAH (phenylalanine hydroxylase): PMID 20015974, 22653773, 21174507, 20530034, 22818063, 24638664
- PDE1B (phosphodiesterase 1B): PMID 22483689, 23984086, 21801593, 21801593, 20698855, 19763821
- ROCK1 (Rho associated coiled-coil containing protein kinase 1): PMID 20131241, 20351034, 20398328, 20398328, 20698855
- TNF (tumor necrosis factor): PMID 20473168, 22249931, 20397741, 20690805, 19851110, 24853267
